Organism: Mus musculus
Source: Mouse Genome Informatics, Mammalian Phenotype annotations of single-gene genotypes

Genes whose perturbation gives this phenotype (10):
- Cxcr5 (C-X-C motif chemokine receptor 5): Cxcr5<tm1Lipp>/Cxcr5<tm1Lipp> PMID:10917533
- Tox (thymocyte selection-associated high mobility group box): Tox<tm1.1Kay>/Tox<tm1.1Kay> PMID:20818394
- Map3k14 (mitogen-activated protein kinase kinase kinase 14): Map3k14<tm1Rds>/Map3k14<tm1Rds> PMID:11251123
- Lta (lymphotoxin A): Lta<tm1Dch>/Lta<tm1Dch> PMID:8171322; Ltb/Tnf/Lta<tm1Dvk>/Ltb/Tnf/Lta<tm1Dvk> PMID:12446781
- Ikzf1 (IKAROS family zinc finger 1): Ikzf1<tm1Kge>/Ikzf1<tm1Kge> PMID:7923373; Ikzf1<tm2Kge>/Ikzf1<tm2Kge> PMID:8986714
- Ltb (lymphotoxin B): Ltb<tm1Kpf>/Ltb<tm1Kpf> PMID:9256477; Ltb/Tnf<tm1.1Dvk>/Ltb/Tnf<tm1.1Dvk> PMID:10586051; Ltb/Tnf/Lta<tm1Dvk>/Ltb/Tnf/Lta<tm1Dvk> PMID:12446781
- Il7 (interleukin 7): Il7<hlb368>/Il7<hlb368> PMID:17179092
- Tnf (tumor necrosis factor): Ltb/Tnf<tm1.1Dvk>/Ltb/Tnf<tm1.1Dvk> PMID:10586051; Ltb/Tnf/Lta<tm1Dvk>/Ltb/Tnf/Lta<tm1Dvk> PMID:12446781
- Nfkb2 (nuclear factor of kappa light polypeptide gene enhancer in B cells 2, p49/p100): Nfkb2<Lym1>/Nfkb2<+> PMID:18025196; Nfkb2<Lym1>/Nfkb2<Lym1> PMID:18025196
- Cxcl13 (C-X-C motif chemokine ligand 13): Cxcl13<tm1Cys>/Cxcl13<tm1Cys> PMID:10917533

Phenotype: absent axillary lymph nodes
absence of the lymph nodes located around the axillary vein that receive lymphatic drainage from the upper or forelimb, scapular region and pectoral region
Identifier: MP:0009630
Parent terms: is a abnormal axillary lymph node morphology
